# multicentric carpotarsal osteolysis syndrome

Organism: Rattus norvegicus
Source: Alliance of Genome Resources disease annotations
Evidence codes: IEA electronic annotation

A syndrome characterized by progressive loss of bone, typically involving the carpal and tarsal bones, and in many cases chronic renal failure that has material basis in heterozygous mutation in the MAFB gene on chromosome 20q12.

Associated genes (1):
- Mafb (MAF bZIP transcription factor B): implicated via orthology, IEA based on MAFB (Hsa), Mafb (Mmu)

Identifier: DOID:0111534
Synonyms: hereditary osteolysis of carpal bones with or without nephropathy; idiopathic multicentric osteolysis with or without nephropathy; MCTO; multicentric carpo-tarsal osteolysis with or without nephropathy; multicentric osteolysis, autosomal dominant; multicentric osteolysis nephropathy
Parent terms: is a autosomal dominant disease; is a syndrome; is a Osteolysis Hereditary Multicentric
